Organism: Sus scrofa
Source: Gene Ontology annotations
Aspect: molecular function
Evidence codes: IEA electronic annotation

Genes annotated directly (2):
- HMGCL (3-hydroxy-3-methylglutaryl-CoA lyase): enables, IEA
- HMGCLL1 (3-hydroxy-3-methylglutaryl-CoA lyase like 1): enables, IEA

Further genes annotated to more specific terms (4):
CALN1, CLYBL, HOGA1, NPL

GO term: oxo-acid-lyase activity
Catalysis of the cleavage of a C-C bond by other means than by hydrolysis or oxidation, of a 3-hydroxy acid.
Identifier: GO:0016833
Synonyms: oxo-acid lyase activity; oxoacid lyase activity
Parent terms: is a carbon-carbon lyase activity
Child terms with annotated genes: hydroxymethylglutaryl-CoA lyase activity (2); (R,S)-4-hydroxy-2-oxoglutarate aldolase activity (1); N-acetylneuraminate lyase activity (1); (S)-citramalyl-CoA lyase activity (1); tRNA-4-demethylwyosine synthase activity (1)
